Organism: Homo sapiens
Source: ChEA3 tissue library, innate immunity
Content: genes co-expressed with the factor in samples of this tissue

Co-expressed genes (300):
ZNF37BP, GPALPP1, ZNF793, FAM227A, TRMT9B, ZNF587, CDKL5, ATP10B, ZNF667, ZNF891, PCDHA4, ZNF850, AGO3, TFDP2, ZNF605, LCLAT1, ASTN2, EFHC1, TNRC6B, MCF2L2, ZBTB8A, KIAA1328, FAM228B, EPB41L4A, RNFT2,
DISP2, ZNF493, SPIRE2, ZNF471, CCDC180, MIPOL1, PEX26, SCAI, ZSCAN30, ZNF445, ZNF347, GABPB2, ZNF568, C12orf76, MORN3, CFAP54, XPNPEP3, YIPF4, SLC25A16, TLCD2, ORC4, MBD5, CYB5R5, CCDC90B, LRIG2,
ZNF829, CSPG4P12, ZNF544, TFAP4, ZNF70, CCDC30, RPAP2, ZNF264, NOPCHAP1, LINC02210, GHR, KPNA5, ZNF714, RP11-111M22.2, ZNF431, FGF13, DFFA, C17orf75, NEDD4, GTF2IRD2, INTU, ZNF785, FTO, MPV17L, ODF2L,
ZBTB8B, C15orf40, RAD52, TMEM45A, ZNF121, ZNF26, ZNF383, SLC71A3P, ZNF529, TRAPPC2, CACNA1A, RPGRIP1L, KNOP1, MRPL42, SLC35D4, RASEF, ZNF562, TMEM67, MANSC1, IFT22, SERTAD4BP, DNASE1, NME7, ZNF37A, RIC3,
RP11-124L9.2, TYRO3, RILPL1, XRCC2, SVOP, C4orf36, ADAMTSL3, ZNF483, FSIP2, ZNF320, SLC35E3, HSD17B2, PUS7L, ZNF426, ZNF677, CA5B, C2orf81, ASB3, TRIM73, PLCE1, RYR3, WDR31, MRPS17P1, KCNJ6, DNAL1,
RUFY2, MAPKAPK5, WDR90, MSH5, FAM221A, PLEKHH2, CPT1C, CSTPP1, ZNF83, ZNF519, MGAT4C, RP11-583F2.1, MORC4, KIR3DX1, C3orf70, CA5A, ZNF665, PAAF1, PIAS2, ERCC4, TBC1D8B, USP49, SLC60A2, FBXL2, GJC1,
XKR4, TCEANC2, ZDHHC15, TMEM182, ZNF814, PROSER3, ABCC9, WDPCP, FBXL20, SENP7, MMS22L, STK33, NANOG, PPP1R13L, ZNF585B, LRRC74B, SEPTIN7P2, CNKSR3, OPHN1, AMN1, SLC29A4, ZFP14, RP11-307A17.2, UNC80, ADGRD2,
ARHGAP28, NOS1, FAM241A, BLOC1S6, RIMS2, PLPP2, TMEM212, ATXN2, RBFOX3, CHST6, GPR137C, KLRD1, EML6, TTPAL, FAM161A, CYP3A5, C2CD3, CDH7, SACK1F, ACSL6, EFCAB12, TBC1D32, SCAND2P, SMAD2, ZNF397,
SPINK9, FRK, LLNLF-187D8.1, SAMD5, PDE6A, SLC35A3, PGM5P2, WTIP, MTRFR, HUNK, ZNF329, CFAP221, METTL2B, KIAA2012, SULT1B1, MIGA1, DPPA4, ZNF738, RPS6KA5, ZNF788P, PDE4C, DNMT3A, TRIM72, CSMD3, DDX25,
BRWD1, LRRC57, PKD1L2, RBMS3, ZNF527, STAG3L5P, ZC3H8, TACC2, ELAPOR1, TMEM68, ZNF766, ZNF774, NEK5, NPFFR1, BMPR1A, ADH4, CFAP92, PTGR2, HYKK, SRRM1, CROCCP3, GABBR2, TTC17, ZNF470, ARHGEF12,
PRR3, ZNF554, ZNF419, SLC27A5, RP5-1000K24.2, UGGT2, SLC7A14, ORC2, ZC3H14, TEX9, TCF23, CCDC122, DPY19L3, GTPBP10, ZNF440, ACVR2B, ZNF506, SHROOM4, RBM28, RPAIN, SYT14, GCNT3, ADAM32, INPP5F, GTF2IRD2B,
PTPN14, KIF6, GSDMB, ZNF791, RP11-586D19.1, GPLD1, NEMF, GSTO2, MORN1, SLC35E1, LRRC37BP1, DMAC2L, HERC2P8, MYLK3, CFAP69, ANKRD36BP2, ACTR3B, LRRC2, PPIL6, EFNA5, AAK1, AC004813.1, PTCHD1, GYG2P1, ADGRF1

Transcription factor: ZNF8 (zinc finger protein 8)
